# regulation of excitatory synapse pruning

Organism: Sus scrofa
Source: Gene Ontology annotations
Aspect: biological process
Evidence codes: IEA electronic annotation

Any process that modulates the frequency, rate or extent of excitatory synapse pruning.

Genes annotated directly (1):
- KCNK13 (potassium two pore domain channel subfamily K member 13): involved in, IEA

Identifier: GO:1905810
Parent terms: is a regulation of synapse pruning
Regulates: regulates excitatory synapse pruning
